# Mitochondrial DNA Depletion Syndrome-3

Organism: Mus musculus
Source: SMPDB, Enrichment Map gene sets
Note: members projected from human orthologs

Genes (37):
- Ada (adenosine deaminase)
- Adcy2 (adenylate cyclase 2)
- Adsl (adenylosuccinate lyase)
- Adss2 (adenylosuccinate synthase 2)
- Ak1 (adenylate kinase 1)
- Ampd1 (adenosine monophosphate deaminase 1)
- Aprt (adenine phosphoribosyl transferase)
- Atad1 (ATPase family, AAA domain containing 1)
- Atic (5-aminoimidazole-4-carboxamide ribonucleotide formyltransferase/IMP cyclohydrolase)
- Dguok (deoxyguanosine kinase)
- Entpd5 (ectonucleoside triphosphate diphosphohydrolase 5)
- Entpd8 (ectonucleoside triphosphate diphosphohydrolase 8)
- Gart (phosphoribosylglycinamide formyltransferase)
- Gda (guanine deaminase)
- Gmpr (guanosine monophosphate reductase)
- Gmps (guanine monophosphate synthetase)
- Gucy1a2 (guanylate cyclase 1, soluble, alpha 2)
- Gucy1b1 (guanylate cyclase 1, soluble, beta 1)
- Guk1 (guanylate kinase 1)
- Hprt1 (hypoxanthine phosphoribosyltransferase 1)
- Impdh1 (inosine monophosphate dehydrogenase 1)
- Itpa (inosine triphosphatase (nucleoside triphosphate pyrophosphatase))
- Nme6 (NME/NM23 nucleoside diphosphate kinase 6)
- Nt5c2 (5'-nucleotidase, cytosolic II)
- Nudt2 (nudix hydrolase 2)
- Nudt5 (nudix hydrolase 5)
- Paics (phosphoribosylaminoimidazole carboxylase, phosphoribosylaminoribosylaminoimidazole, succinocarboxamide synthetase)
- Pde10a (phosphodiesterase 10A)
- Pde4d (phosphodiesterase 4D, cAMP specific)
- Pfas (phosphoribosylformylglycinamidine synthase (FGAR amidotransferase))
- Pnp (purine-nucleoside phosphorylase)
- Ppat (phosphoribosyl pyrophosphate amidotransferase)
- Prps1l1 (phosphoribosyl pyrophosphate synthetase 1-like 1)
- Rrm1 (ribonucleotide reductase M1)
- Rrm2 (ribonucleotide reductase M2)
- Txn1 (thioredoxin 1)
- Xdh (xanthine dehydrogenase)

Identifier: SMP0000536
